# multivesicular body sorting pathway

Organism: Mus musculus
Source: Gene Ontology annotations
Aspect: biological process
Evidence codes: IBA biological aspect of ancestor; IEA electronic annotation; ISO sequence orthology; ISS sequence or structural similarity; NAS non-traceable author statement

A vesicle-mediated transport process in which transmembrane proteins are ubiquitylated to facilitate their entry into luminal vesicles of multivesicular bodies (MVBs); upon subsequent fusion of MVBs with lysosomes or vacuoles, the cargo proteins are degraded.

Genes annotated directly (6):
- Chmp3 (charged multivesicular body protein 3): involved in, IEA
- Exph5 (exophilin 5): involved in, ISS; IBA; IEA; ISO
- Snf8 (SNF8, ESCRT-II complex subunit, homolog (S. cerevisiae)): involved in, IEA; ISS; ISO
- Vps25 (vacuolar protein sorting 25): involved in, IEA
- Vps4a (vacuolar protein sorting 4A): involved in, NAS PMID:16505166
- Vps4b (vacuolar protein sorting 4B): involved in, NAS PMID:16505166

Genes annotated directly: involved in, IEA; ISO (12):
Vta1, Chmp4c, Rab27a, Sytl4, Chmp2b, Rab27b, Chmp1b, Chmp1a, Chmp5, Chmp6, Chmp7, Chmp2a

Complexes and other annotated entities (1):
- VPS4A/B complex: involved in, NAS PMID:16505166

Further genes annotated to more specific terms (17):
Laptm4b, Chmp1b2, Sort1, Dennd10, Stam, Ptpn23, Vps36, Mvb12a, Rufy4, Pdcd6ip, Rilp, Vps28, Lyst, Chmp4b, Snx32, Vcp, Ubxn6

Identifier: GO:0071985
Parent terms: is a vesicle-mediated transport
Child terms with annotated genes: endosome transport via multivesicular body sorting pathway (31)
